GOBP_REGULATION_OF_TELOMERE_MAINTENANCE_IN_RESPONSE_TO_DNA_DAMAGE
Mus musculus, MSigDB 2026.2.Mm, GO biological process

regulation of telomere maintenance in response to DNA damage

Exact source: GO:1904505

Members (17):
- Actl6a (actin-like 6A)
- Actr5 (ARP5 actin-related protein 5)
- Actr8 (ARP8 actin-related protein 8)
- Ercc1 (excision repair cross-complementing rodent repair deficiency, complementation group 1)
- Ercc4 (excision repair cross-complementing rodent repair deficiency, complementation group 4)
- Ino80 (INO80 complex subunit)
- Ino80b (INO80 complex subunit B)
- Ino80c (INO80 complex subunit C)
- Ino80d (INO80 complex subunit D)
- Mcrs1 (microspherule protein 1)
- Nfrkb (nuclear factor related to kappa B binding protein)
- Rtel1 (regulator of telomere elongation helicase 1)
- Ruvbl1 (RuvB-like AAA ATPase 1)
- Ruvbl2 (RuvB-like AAA ATPase 2)
- Tfpt (TCF3 (E2A) fusion partner)
- Uchl5 (ubiquitin carboxyl-terminal esterase L5)
- Yy1 (YY1 transcription factor)
